Organism: Homo sapiens
Source: Harmonizome dataset Rummagene Transcription Factor Associations 2026
Set type: transcription factor
Association: gene-transcription factor associations from automated text-mining of biomedical literature
Measurement: association by text-mining

Genes (44):
CSMD3, LRRIQ1, NBEAL2, IGLL5, MYC, FOXO1, CARD11, KLHL6, ING1, SYK, TCF4, BCL7A, ZNF257, TMEM51, STAT6, H3C10, ETS1, BCL2, MYD88, CCND3, EPPK1, RASAL2, PCDH10, DST, PTEN,
ID3, DIS3, ARID1A, SPTBN5, TP53, PCLO, H2BC21, TRPM6, H1-3, PKHD1, TBL1XR1, ZFHX2, PTPRB, CSMD2, RB1, EP400, CREBBP, APOB, TNFRSF14

Gene set: PMC11625982-AJH-100-10-s001.pdf-94-MYC_MYC
Study: PMC11625982
